Organism: Sus scrofa
Source: Gene Ontology annotations
Aspect: cellular component
Evidence codes: IBA biological aspect of ancestor; ISS sequence or structural similarity

Genes annotated directly (1):
- CASP1 (caspase 1): part of, IBA; ISS

GO term: AIM2 inflammasome complex
An inflammasome complex that consists of AIM2, ASC, and caspase-1. AIM2 is a member of the HN-200 protein family that appears to be the sensor of cytosolic double-stranded DNA.
Identifier: GO:0097169
Parent terms: is a canonical inflammasome complex
